Relations of Homo sapiens PLSCR1 in curated interaction databases, through Pathway Commons

PLSCR1 interacts with ABL1 (HPRD) [PMID 11390389]; ACTR1A (HPRD) [PMID 16189514]; ADAMTSL4 (IntAct/BioGRID/HPRD) [PMID 16189514]; ADCY7 (BioGRID) [PMID 21988832]; ANXA11 (IntAct/BioGRID/HPRD) [PMID 16189514, 31515488]; APEX1 (BioGRID) [PMID 28986522]; APP (IntAct/BioGRID) [PMID 21832049, 32814053]; ARL6IP5 (BioGRID) [PMID 33961781]; ARNT2 (IntAct/BioGRID) [PMID 24722188]; ATG12 (IntAct/BioGRID/HPRD) [PMID 16189514]; ATN1 (IntAct/BioGRID/HPRD) [PMID 16713569]; BACE1 (HPRD) [PMID 12586838]; BCL6B (IntAct/BioGRID) [PMID 25416956]; BOLA1 (IntAct/BioGRID) [PMID 28514442, 33961781]; C10orf62 (IntAct/BioGRID/HPRD) [PMID 16189514]; CATSPER1 (IntAct/BioGRID) [PMID 25416956]; CCDC33 (IntAct/BioGRID/HPRD) [PMID 16189514]; CCER1 (IntAct/BioGRID/HPRD) [PMID 16189514, 31515488]; CD63 (BioGRID) [PMID 33961781]; CDC42EP1 (IntAct/BioGRID/HPRD) [PMID 16189514]; CDH1 (BioGRID) [PMID 25468996]; CEBPZ (HPRD) [PMID 16189514]; CFTR (IntAct) [PMID 36012204]; CHRD (IntAct/BioGRID) [PMID 25416956]; CLCC1 (IntAct/BioGRID) [PMID 28514442, 33961781].
PLSCR1 interacts with CMTM5 (BioGRID) [PMID 33961781]; CNR2 (IntAct/BioGRID) [PMID 31616248]; CNTFR (IntAct/BioGRID/HPRD) [PMID 16189514]; CPSF6 (IntAct/BioGRID/HPRD) [PMID 16189514]; CRK (IntAct/BioGRID/HPRD) [PMID 16189514]; CRKL (IntAct/BioGRID) [PMID 18654987]; CRY1 (IntAct/BioGRID/HPRD) [PMID 16189514, 21988832]; CTBP1-DT (BioGRID) [PMID 16189514]; CTSZ (IntAct/BioGRID) [PMID 25416956]; DAZAP2 (IntAct/BioGRID/HPRD) [PMID 16189514, 25416956]; DDIAS (BioGRID) [PMID 28079882]; DEF6 (IntAct/BioGRID) [PMID 25416956]; DEPP1 (IntAct/BioGRID/HPRD) [PMID 16189514]; DHRS1 (IntAct/BioGRID/HPRD) [PMID 16189514]; DIO3 (BioGRID) [PMID 33961781]; DLK2 (IntAct/BioGRID/HPRD) [PMID 16189514]; DMRT3 (IntAct/BioGRID) [PMID 25416956]; DOCK2 (IntAct/BioGRID) [PMID 25416956]; DPP3 (HPRD) [PMID 16189514]; DTX2 (IntAct/BioGRID/HPRD) [PMID 16189514]; EFEMP2 (IntAct/BioGRID/HPRD) [PMID 16189514]; EGFR (BioGRID/HPRD) [PMID 12009895, 12871937]; ENKD1 (IntAct/BioGRID/HPRD) [PMID 16189514]; EP300 (BioGRID) [PMID 21988832]; ESR2 (IntAct/BioGRID) [PMID 24722188, 25416956, 25910212].
PLSCR1 interacts with EWSR1 (IntAct/BioGRID/HPRD) [PMID 16189514, 25416956]; EXD3 (IntAct/BioGRID/HPRD) [PMID 16189514]; FAM107A (BioGRID) [PMID 28604741]; FAM168A (BioGRID) [PMID 33961781]; FAM8A1 (IntAct/BioGRID) [PMID 28514442, 33961781]; FBLN1 (BioGRID) [PMID 21988832]; FBXL18 (IntAct/BioGRID/HPRD) [PMID 16189514]; FFAR1 (BioGRID) [PMID 33961781]; FRAT1 (BioGRID) [PMID 21988832]; FRS3 (IntAct/BioGRID) [PMID 25416956]; GDE1 (BioGRID) [PMID 26186194, 33961781]; GDPD5 (BioGRID) [PMID 25416956]; GLRX3 (IntAct/BioGRID) [PMID 16189514, 25416956]; GNAI2 (IntAct/BioGRID/HPRD) [PMID 16189514]; GPR17 (BioGRID) [PMID 33961781]; GPRIN2 (IntAct/BioGRID/HPRD) [PMID 16189514]; HEY2 (IntAct/BioGRID/HPRD) [PMID 16189514]; HNF4A (BIND) [PMID 14988562]; HOXA1 (IntAct/BioGRID/HPRD) [PMID 16189514]; HOXA9 (IntAct/BioGRID/HPRD) [PMID 16189514]; HOXB6 (IntAct/BioGRID/HPRD) [PMID 16189514]; HRAS (IntAct/BioGRID) [PMID 30194290]; HRG (IntAct/BioGRID) [PMID 21988832, 33961781]; ILF3 (BioGRID/HPRD) [PMID 16189514, 25416956]; INTS11 (IntAct/BioGRID/HPRD) [PMID 16189514].
PLSCR1 interacts with IP6K2 (IntAct/BioGRID/HPRD) [PMID 16189514]; IQCN (IntAct/BioGRID/HPRD) [PMID 16189514]; KIF1A (IntAct/BioGRID) [PMID 24722188]; KPNA2 (BIND) [PMID 15611084]; KRAS (IntAct/BioGRID) [PMID 30194290]; KRTAP10-11 (IntAct/BioGRID) [PMID 25416956]; KRTAP10-3 (BioGRID) [PMID 25416956]; KRTAP10-9 (IntAct/BioGRID) [PMID 25416956]; KRTAP4-11 (IntAct/BioGRID) [PMID 25416956]; KRTAP4-12 (IntAct/BioGRID/HPRD) [PMID 16189514]; KRTAP4-2 (IntAct/BioGRID) [PMID 25416956]; KRTAP5-6 (IntAct/BioGRID) [PMID 25416956]; KRTAP9-2 (IntAct/BioGRID) [PMID 25416956]; KRTCAP2 (BioGRID) [PMID 33961781]; LASP1 (IntAct/BioGRID/HPRD) [PMID 16189514]; LCE2D (IntAct/BioGRID) [PMID 25416956]; LCE3C (IntAct/BioGRID) [PMID 25416956]; LCE4A (IntAct/BioGRID) [PMID 25416956]; LGALS9C (IntAct/BioGRID) [PMID 25416956]; LINC00663 (BioGRID) [PMID 16189514]; LONRF1 (BioGRID) [PMID 25416956]; LZTR1 (BioGRID) [PMID 30442762]; MAPK6 (IntAct/BioGRID) [PMID 21900206]; MDK (BioGRID) [PMID 26642712]; MED15 (IntAct/BioGRID/HPRD) [PMID 16189514].
PLSCR1 interacts with MFNG (BioGRID) [PMID 33961781]; MGAT5B (BioGRID) [PMID 25416956]; MVP (IntAct/BioGRID) [PMID 21988832, 24722188]; NECAP2 (IntAct/BioGRID/HPRD) [PMID 16189514]; NEDD4 (BioGRID) [PMID 33961781]; NEU4 (IntAct/BioGRID/HPRD) [PMID 16189514]; NOC4L (IntAct/BioGRID/HPRD) [PMID 16189514]; NPDC1 (IntAct/BioGRID/HPRD) [PMID 16189514]; NR0B2 (IntAct/BioGRID) [PMID 21988832]; NRAS (IntAct/BioGRID) [PMID 30194290]; NTN4 (IntAct/BioGRID) [PMID 16189514]; NUFIP2 (IntAct/BioGRID) [PMID 21653829]; NUP50 (BioGRID) [PMID 25416956]; OCLN (IntAct) [PMID 21806988]; OGDH (IntAct/BioGRID/HPRD) [PMID 16189514]; P2RY6 (IntAct/BioGRID) [PMID 25416956]; PCED1A (IntAct/BioGRID/HPRD) [PMID 16189514]; PDE2A (BioGRID) [PMID 33087821]; PGLS (BioGRID/HPRD) [PMID 16189514]; PHLDA1 (IntAct/BioGRID/HPRD) [PMID 16189514]; PITX1 (IntAct/BioGRID) [PMID 24722188]; PKD2 (IntAct/BioGRID) [PMID 25416956]; PLSCR3 (IntAct/BioGRID/HPRD) [PMID 16189514]; PLSCR4 (IntAct/BioGRID/HPRD) [PMID 16189514, 31515488]; PML (IntAct/BioGRID) [PMID 21988832].
PLSCR1 interacts with PPDPF (BioGRID) [PMID 34975328]; PRKCD (HPRD) [PMID 10770950]; PRR13 (IntAct/BioGRID) [PMID 25416956]; RAMAC (IntAct/BioGRID/HPRD) [PMID 16189514]; RASD1 (IntAct/BioGRID/HPRD) [PMID 16189514]; RBL1 (BioGRID) [PMID 21988832]; REEP1 (IntAct/BioGRID) [PMID 28514442, 33961781]; REEP5 (IntAct/BioGRID) [PMID 28514442, 33961781]; REEP6 (BioGRID) [PMID 33961781]; RERE (IntAct/BioGRID/HPRD) [PMID 16713569]; RETREG3 (IntAct/BioGRID) [PMID 26186194, 28514442, 33961781]; RGS3 (IntAct/BioGRID) [PMID 25416956, 31515488]; RNF4 (BioGRID) [PMID 29180619]; RTN1 (IntAct/BioGRID) [PMID 28514442, 33961781]; RXRB (BioGRID) [PMID 26871637]; SCNM1 (IntAct/BioGRID) [PMID 25416956, 31515488]; SF1 (IntAct/BioGRID/HPRD) [PMID 16189514]; SHC1 (BioGRID/HPRD) [PMID 12009895, 12871937]; SIGMAR1 (BioGRID) [PMID 33961781]; SLC25A6 (IntAct/BioGRID/HPRD) [PMID 16189514]; SLC2A1 (BioGRID) [PMID 33961781]; SLC31A2 (BioGRID) [PMID 33961781]; SLC35A2 (IntAct/BioGRID/HPRD) [PMID 16189514, 31515488]; SLPI (BioGRID/HPRD) [PMID 10869562]; SMARCC1 (IntAct/BioGRID) [PMID 25416956].
PLSCR1 interacts with SMCP (IntAct/BioGRID/HPRD) [PMID 16189514]; SPATA8 (IntAct/BioGRID) [PMID 25416956]; SPG7 (IntAct/BioGRID/HPRD) [PMID 16189514]; SPRING1 (IntAct/BioGRID) [PMID 28514442, 33961781]; SPRY2 (IntAct/BioGRID/HPRD) [PMID 16189514]; SRC (BioGRID) [PMID 12871937]; STK16 (IntAct/BioGRID) [PMID 25416956]; STUM (BioGRID) [PMID 33961781]; TACR1 (BioGRID) [PMID 33961781]; TFG (IntAct/BioGRID/HPRD) [PMID 16189514]; TGOLN2 (BioGRID) [PMID 35696571]; THBS1 (BioGRID) [PMID 18254948]; TM4SF5 (BioGRID) [PMID 33961781]; TMEM128 (IntAct/BioGRID) [PMID 28514442, 33961781]; TRAF4 (BIND/HPRD) [PMID 12023963]; TRIM42 (IntAct/BioGRID) [PMID 25416956]; VASP (IntAct/BioGRID/HPRD) [PMID 16189514]; VPS37C (IntAct/BioGRID) [PMID 25416956]; VSIR (IntAct/BioGRID/HPRD) [PMID 16189514]; YIPF3 (IntAct/BioGRID/HPRD) [PMID 16189514]; ZBTB16 (IntAct/BioGRID/HPRD) [PMID 16189514]; ZNF417 (IntAct/BioGRID) [PMID 25416956]; ZNF581 (IntAct/BioGRID/HPRD) [PMID 16189514]; ZNF587 (IntAct/BioGRID) [PMID 25416956]; ZNF638 (IntAct/BioGRID/HPRD) [PMID 16189514].
PLSCR1 interacts with ZNF688 (BioGRID) [PMID 26871637]; ZNF764 (IntAct/BioGRID) [PMID 16189514]; ZNF785 (BioGRID) [PMID 26871637].